# chemical compound accumulation: increased (fumaric acid)

Organism: Saccharomyces cerevisiae S288C
Source: Saccharomyces Genome Database phenotype annotations

Genes whose perturbation gives this phenotype (3):
- URE2 (glutathione peroxidase): null, classical genetics, Increased accumulation at 15 h time point PMID:34152451
- FUM1 (fumarase FUM1): null, homozygous diploid PMID:1587456
- LSM1 (Lsm1p): null, classical genetics PMID:19183481

Parent terms: is a chemical compound accumulation: increased
